Tmem242
Mus musculus, miEAA, miRTarBase mature

microRNAs (5):
- mmu-miR-216b-5p
- mmu-miR-3100-3p
- mmu-miR-3473c
- mmu-miR-669n
- mmu-miR-758-3p
